GO term: axonemal central pair
Species: Mus musculus
Database: Gene Ontology annotations
Description: Part of the axoneme consisting of the inner two microtubule doublets of the 9+2 axoneme occurring in most motile cilia.
Identifier: GO:0097540
Synonyms: axonemal microtubule central pair; axoneme central pair; axoneme microtubule central pair
Parent terms: is a cellular anatomical structure; part of axonemal central apparatus
Aspect: cellular component
Evidence codes: IDA direct assay

Genes annotated directly (1):
- Ccdc13 (coiled-coil domain containing 13): is active in, IDA (part of 9+2 motile cilium) PMID:40492112
